GO term: positive regulation of fever generation
Species: Macaca mulatta
Database: Gene Ontology annotations
Description: Any process that activates or increases the frequency, rate, or extent of fever generation.
Identifier: GO:0031622
Synonyms: positive regulation of pyrexia; up regulation of fever; up-regulation of fever; upregulation of fever
Parent terms: is a positive regulation of acute inflammatory response; is a regulation of fever generation; is a positive regulation of heat generation
Regulates: positively regulates fever generation
Child terms with annotated genes: positive regulation of fever generation by positive regulation of prostaglandin secretion (2)
Aspect: biological process
Evidence codes: IEA electronic annotation

Genes annotated directly (2):
- TNF (tumor necrosis factor): involved in, IEA
- PTGS2 (prostaglandin-endoperoxide synthase 2): involved in, IEA

Further genes annotated to more specific terms (2):
- TNFRSF11A (TNF receptor superfamily member 11a)
- TNFSF11 (TNF superfamily member 11)
